Organism: Rattus norvegicus
Source: Gene Ontology annotations
Aspect: molecular function
Evidence codes: IPI physical interaction; ISO sequence orthology; ISS sequence or structural similarity

Genes annotated directly (3):
- Gnb5 (G protein subunit beta 5): enables, ISS; ISO
- Plcb3 (phospholipase C beta 3): enables, ISO
- Ccdc88a (coiled-coil and HOOK domain protein 88A): enables, IPI with Gnas PMID:15749703

GO term: G-protein gamma-subunit binding
Binding to a G-protein gamma subunit.
Identifier: GO:0031682
Synonyms: G-gamma protein subunit binding
Parent terms: is a protein binding
